Gene set: abnormal caput epididymis morphology
Species: Mus musculus (genes given as human orthologs)
Database: Harmonizome dataset MPO Gene-Phenotype Associations
Description: any structural anomaly of the head of the epididymis (Mammalian Phenotype Ontology, MP_0002660)
Link: http://www.informatics.jax.org/searches/Phat.cgi?id=MP:0002660
Set type: phenotype
Association: gene-phenotype associations from phenotyping studies of knockout mice
Measurement: association by various assays depending on phenotype

Genes (10):
PLA2G3 LGR4 HEXB LHCGR SLC4A2 FSHR IDO1 PLTP ROS1 PAX8
